Organism: Gallus gallus
Source: miRDB v6.0
Method: targets predicted by MirTarget, scored from 50 to 100; a score above 80 is most likely real

Predicted targets, score 80 to 90 (53):
- NOTCH1 (notch 1)
- F2RL3 (F2R like thrombin/trypsin receptor 3)
- ST3GAL5 (ST3 beta-galactoside alpha-2,3-sialyltransferase 5)
- NUDT4 (nudix hydrolase 4)
- ADA (adenosine deaminase)
- SLC45A4 (solute carrier family 45 member 4)
- IQCE (IQ motif containing E)
- ASB1 (ankyrin repeat and SOCS box containing 1)
- DMD (dystrophin)
- ZNRF1 (zinc and ring finger 1)
- RFX8 (RFX family member 8, lacking RFX DNA binding domain)
- ACSL4 (acyl-CoA synthetase long chain family member 4)
- GPATCH2 (G-patch domain containing 2)
- HOMER1 (homer scaffolding protein 1)
- SCAF11 (SR-related CTD-associated factor 11)
- FAM161A (family with sequence similarity 161 member A)
- CBP8B2A (corneous beta protein family 8 subfamily B member 2A)
- E2F6 (E2F transcription factor 6)
- PDZK1P1 (PDZ domain containing 1 pseudogene 1)
- PLBD1 (phospholipase B domain containing 1)
- GPR22 (G protein-coupled receptor 22)
- CPEB2 (cytoplasmic polyadenylation element binding protein 2)
- CTNND2 (catenin delta 2)
- FSTL5 (follistatin like 5)
- LYRM1 (LYR motif containing 1)
- FYB1 (FYN binding protein 1)
- GPC4 (glypican 4)
- PCDH20 (protocadherin 20)
- MAN1A1 (mannosidase alpha class 1A member 1)
- BRWD3 (bromodomain and WD repeat domain containing 3)
- LGALS1B (galectin 1B)
- RECK (reversion inducing cysteine rich protein with kazal motifs)
- SGTB (small glutamine rich tetratricopeptide repeat containing beta)
- RGS7 (regulator of G protein signaling 7)
- MTOR (mechanistic target of rapamycin)
- LOC107053870 (translation initiation factor IF-2-like)
- CEP128 (centrosomal protein 128)
- ANK1 (ankyrin 1)
- PANX2 (pannexin 2)
- HN1L (hematological and neurological expressed 1 like)
- ATG14 (autophagy related 14)
- DDX19 (DEAD-box helicase 19)
- GOLPH3 (golgi phosphoprotein 3)
- GAL3ST1 (galactose-3-O-sulfotransferase 1)
- SWAP70 (switching B cell complex subunit SWAP70)
- FADS2 (fatty acid desaturase 2)
- PATZ1 (POZ/BTB and AT hook containing zinc finger 1)
- IQGAP2 (IQ motif containing GTPase activating protein 2)
- OCSTAMP (osteoclast stimulatory transmembrane protein)
- SPPL2A (signal peptide peptidase like 2A)
- N4BP2L1 (NEDD4 binding protein 2 like 1)
- MCU (mitochondrial calcium uniporter)
- RSPH14 (radial spoke head 14 homolog)

Predicted targets, score 90 to 100 (19):
SLC22A23, YBX3, RALGPS2, FAM162B, BRD1, ACOT7, DUSP5, CDYL, IQSEC1, OTUD4, PCGF6, D2HGDH, FAM155A, BICC1, POLK, KIAA0232, RNF165, NR6A1, PIK3R3

Transcript models since retired from RefSeq, score 80 or more (41):
XM_004937506, XM_004939667, XM_015273121, XM_015275926, XM_015276006, XM_015276011, XM_015277214, XM_015277216, XM_015277222, XM_015277337, XM_015277341, XM_015277342, XM_015278610, XM_015278612, XM_015278614, XM_015281320, XM_015282263, XM_015283456, XM_015283710, XM_015283946, XM_015285813, XM_015285889, XM_015285890, XM_015287964, XM_015288228,
XM_015289044, XM_015289354, XM_015290743, XM_015291052, XM_015292523, XM_015292524, XM_015293455, XM_015293464, XM_015293465, XM_015294299, XM_015294806, XM_015294807, XM_015294809, XM_015294810, XM_015297807, XM_416397

microRNA: gga-miR-7440-3p
